Organism: Homo sapiens
Source: miEAA, HMDD precursor

microRNAs (1):
hsa-mir-122

microRNA set: Primary Sclerosing Cholangitis
